# fatty acid primary amide biosynthetic process

Organism: Rattus norvegicus
Source: Gene Ontology annotations
Aspect: biological process
Evidence codes: IDA direct assay

The chemical reactions and pathways resulting in the formation of a fatty acid primary amide.

Genes annotated directly (1):
- Pam (peptidylglycine alpha-amidating monooxygenase): involved in, IDA PMID:10079066

Identifier: GO:0062112
Synonyms: FAPA biosynthesis; FAPA biosynthetic process; fatty acid amide biosynthesis
Parent terms: is a fatty acid primary amide metabolic process; is a fatty acid derivative biosynthetic process
